Organism: Homo sapiens
Source: miEAA, miRTarBase mature

microRNAs (27):
hsa-miR-1229-3p hsa-miR-1295b-5p hsa-miR-148a-3p hsa-miR-148b-3p hsa-miR-152-3p hsa-miR-17-3p hsa-miR-183-5p hsa-miR-1912-3p hsa-miR-205-5p hsa-miR-222-5p hsa-miR-26a-5p hsa-miR-3065-3p hsa-miR-30a-3p hsa-miR-30d-3p hsa-miR-30e-3p hsa-miR-31-5p hsa-miR-3130-5p hsa-miR-330-5p hsa-miR-383-3p hsa-miR-4482-5p hsa-miR-4667-3p hsa-miR-484 hsa-miR-5585-5p hsa-miR-6846-3p hsa-miR-6887-3p
hsa-miR-92a-3p hsa-miR-98-5p

microRNA set: ITGA5
